Organism: Macaca mulatta
Source: Gene Ontology annotations
Aspect: biological process
Evidence codes: IBA biological aspect of ancestor; IEA electronic annotation

Genes annotated directly (3):
- GGT7 (gamma-glutamyltransferase 7): involved in, IEA; IBA
- DPEP1 (dipeptidase 1): involved in, IEA
- OPLAH (5-oxoprolinase, ATP-hydrolysing): involved in, IBA

Genes annotated directly: involved in, IBA; IEA (5):
- CHAC1
- CHAC2
- GGT1 (gamma-glutamyltransferase 1)
- LOC700936
- LOC720345

GO term: glutathione catabolic process
The chemical reactions and pathways resulting in the breakdown of glutathione, the tripeptide glutamylcysteinylglycine, which acts as a coenzyme for some enzymes and as an antioxidant in the protection of sulfhydryl groups in enzymes and other proteins.
Identifier: GO:0006751
Synonyms: glutathione breakdown; glutathione catabolism; glutathione degradation
Parent terms: is a glutathione metabolic process; is a modified amino acid catabolic process; is a sulfur compound catabolic process
